GO term: purine-containing compound transmembrane transport
Species: Saccharomyces cerevisiae S288C
Database: Gene Ontology annotations
Description: The process in which a purine-containing compound is transported across a membrane. A purine-containing compound is any compound that contains purine or a formal derivative thereof.
Identifier: GO:0072530
Synonyms: purine-containing compound membrane transport
Parent terms: is a transmembrane transport; is a nitrogen compound transport
Child terms with annotated genes: acetyl-CoA transmembrane transport (2); coenzyme A transmembrane transport (1); NAD transmembrane transport (2); mitochondrial ADP transmembrane transport (5); 5'-adenylyl sulfate transmembrane transport (1); 3'-phospho-5'-adenylyl sulfate transmembrane transport (1); guanine nucleotide transmembrane transport (1); mitochondrial ATP transmembrane transport (5)
Aspect: biological process
Evidence codes: IDA direct assay; ISA sequence alignment

Genes annotated directly (3):
- FCY2 (purine-cytosine permease): involved in, IDA PMID:9092500
- FCY21 (purine-cytosine permease): involved in, ISA PMID:16845689
- FCY22 (purine-cytosine permease): involved in, ISA PMID:16845689

Further genes annotated to more specific terms (12):
- AAC1 (ADP/ATP carrier protein AAC1)
- AAC3 (ADP/ATP carrier protein AAC3)
- GGC1 (Ggc1p)
- LEU5 (coenzyme A transporter)
- MRX21 (Mrx21p)
- ODC1 (mitochondrial 2-oxodicarboxylate carrier)
- ODC2 (mitochondrial 2-oxodicarboxylate carrier)
- PET9 (ADP/ATP carrier protein PET9)
- YBR219C (uncharacterized protein)
- YBR220C (uncharacterized protein)
- YEA6 (NAD+ transporter)
- YIA6 (NAD+ transporter)
